absent brain internal capsule
Mus musculus, Mouse Genome Informatics, Mammalian Phenotype annotations of single-gene genotypes

absence of the area of white matter in the brain that lies between the lenticular and caudate nuclei, and contains a group of myelinated ascending and descending axonal fiber tracts that connects the cerebral cortex to the brain stem and spinal cord

Identifier: MP:0008129
Synonyms: absent internal capsule of telencephalon
Parent terms: is a abnormal brain internal capsule morphology

Genes whose perturbation gives this phenotype (7):
- Islr2 (immunoglobulin superfamily containing leucine-rich repeat 2): Islr2<tm1.1Ddg>/Islr2<tm1.1Ddg> PMID:24930700
- Ttl (tubulin tyrosine ligase): Ttl<tm1Wehl>/Ttl<tm1Wehl> PMID:15899979
- Fbxo45 (F-box protein 45): Fbxo45<tm1Kei>/Fbxo45<tm1Kei> PMID:19398581
- Fzd3 (frizzled class receptor 3): Fzd3<tm1Nat>/Fzd3<tm1Nat> PMID:14671310
- Psph (phosphoserine phosphatase): Psph<tm1a(EUCOMM)Hmgu>/Psph<tm1a(EUCOMM)Hmgu>
- Rpgrip1l (Rpgrip1-like): Rpgrip1l<tm1a(EUCOMM)Wtsi>/Rpgrip1l<tm1a(EUCOMM)Wtsi>
- Celsr3 (cadherin, EGF LAG seven-pass G-type receptor 3): Celsr3<tm1Agof>/Celsr3<tm1Agof> PMID:15778712
